Set: Delayed Wound Healing MP:0002908
Species: Mus musculus
Database: Enrichr library MGI Mammalian Phenotype Level 4 2024
Set type: genes associated with a phenotype
Resource: http://www.informatics.jax.org/

Genes (51):
- Aimp1 (aminoacyl tRNA synthetase complex-interacting multifunctional protein 1)
- Ankrd1 (ankyrin repeat domain 1)
- Anxa1 (annexin A1)
- B4galt1 (UDP-Gal:betaGlcNAc beta 1,4- galactosyltransferase, polypeptide 1)
- Cpb2 (carboxypeptidase B2)
- CCL13
- Ccm2l (cerebral cavernous malformation 2-like)
- Cd44 (CD44 antigen)
- Cdkn1b (cyclin dependent kinase inhibitor 1B)
- Clic4 (chloride intracellular channel 4)
- Cxcr2 (C-X-C motif chemokine receptor 2)
- Ddr2 (discoidin domain receptor family, member 2)
- Dst (dystonin)
- Dysf (dysferlin)
- Egr1 (early growth response 1)
- Esr2 (estrogen receptor 2 (beta))
- Fgf2 (fibroblast growth factor 2)
- Hspb1 (heat shock protein family B (small) member 1)
- Ier3 (immediate early response 3)
- Il22 (interleukin 22)
- Il6 (interleukin 6)
- Krt6a (keratin 6A)
- Lepr (leptin receptor)
- Lgals7 (lectin, galactose binding, soluble 7)
- Lum (lumican)
- Lypd3 (Ly6/Plaur domain containing 3)
- Mmp13 (matrix metallopeptidase 13)
- Mmp3 (matrix metallopeptidase 3)
- Mmp9 (matrix metallopeptidase 9)
- Ncoa6 (nuclear receptor coactivator 6)
- Nos2 (nitric oxide synthase 2, inducible)
- Npl (N-acetylneuraminate pyruvate lyase)
- Penk (preproenkephalin)
- Ppara (peroxisome proliferator activated receptor alpha)
- Ppard (peroxisome proliferator activator receptor delta)
- Ppm1a (protein phosphatase 1A, magnesium dependent, alpha isoform)
- Prkch (protein kinase C, eta)
- Prss8 (serine protease 8 (prostasin))
- Pgf (placental growth factor)
- Rac2 (Rac family small GTPase 2)
- Sdc1 (syndecan 1)
- Sdc2 (syndecan 2)
- Sdc4 (syndecan 4)
- Spp1 (secreted phosphoprotein 1)
- Skp2 (S-phase kinase-associated protein 2)
- Slpi (secretory leukocyte peptidase inhibitor)
- Sorbs3 (sorbin and SH3 domain containing 3)
- Sparc (secreted acidic cysteine rich glycoprotein)
- Tgfbi (transforming growth factor, beta induced)
- Tlr3 (toll-like receptor 3)
- Trp53 (transformation related protein 53)
